Gene set: MP_ABSENT_COCHLEAR_NERVE_COMPOUND_ACTION_POTENTIAL
Species: Mus musculus
Database: MSigDB 2026.2.Mm, Mammalian Phenotype Ontology
Description: absence of the combined potentials resulting from activation of the auditory division of the eighth cranial nerve
Exact source: MP:0004416

Members (6):
Mir96, Slc17a8, Espn, Sox2, Whrn, Myo6
